Organism: Homo sapiens
Source: TFLink, small- and large-scale evidence (part 2 of 3)

Targets, continued:
PCSK6, RDH11, TBXAS1, MRPL11, CFAP410, SLC7A11, DIPK2A, PAPOLA, ENOX2, CYB561, NUDT5, ABCE1, DPH1, RUSC1, NANS, VWA8, HLF, MKRN3, RNF170, ARHGEF18, COG2, ARRB1, TAPBPL, ZNHIT2, RHOT1,
BAP1, TESK1, R3HDM1, TMEM63C, RPS7, ILF2, ZNF136, TTC19, EP400, TKT, DDB2, MICALL1, MAP1S, FBN3, ZNF615, PYGL, ZNF83, KIF3B, SLC25A10, RBM28, MCRIP2, TEX14, FEN1, NKAPD1, UBXN2A,
ALMS1, TCTN1, FKBP7, CENPX, FOXN2, CABLES1, PGAM5, DCAF13, DYNLT4, MRM2, MED8, H1-2, WTAP, CCNYL1, FMNL1, SLC30A7, SKIC8, HEATR5B, MEP1B, TNFRSF21, RPS28, CHCHD5, ZNF134, PYURF, NALF2,
SLC15A4, FAM110C, CENPO, EIF4A2, BET1L, FAM81A, BUB3, ZFP91-CNTF, CWC22, ZNF230, IFT81, PLEKHA1, PRPF8, ZNF248, RPS4Y1, GON4L, NME1, CALR, NSMCE2, NSUN6, DEPP1, FAM228B, ZNF155, ZNF200, MGAT4A,
RBM12, SF3A3, LIN37, DSCC1, RBM25, TSPAN31, ZNF143, BAK1, SGMS1, ICAM3, CCNL2, ELP4, DOCK7, MTLN, RANBP9, LEMD2, RPS4X, EIF4B, FOXP4, TRDMT1, GRB7, SLC9B1, NDUFS2, DNM1L, CRAT,
SLC4A11, SIDT2, CALM2, SUDS3, SAXO1, ANKRD39, ZNF397, KMT2D, RAVER1, RPL12, PPP1R3D, ZNF25, KCTD2, FRMD4B, CASTOR3P, RNPEP, ZNF703, CEP19, ELMO1, ZNF781, FRYL, TM9SF1, SCFD2, SUGP1, SHQ1,
POC1B, NUPR1, QDPR, SLC9A7, ZNF300, EIF4A1, CDC50B, ST6GALNAC4, PACRG, APOC3, DUSP16, TRPC4AP, ENOPH1, RPP30, PDHX, USP49, SLC30A6, PLSCR3, YARS1, WWC1, MINPP1, SFXN5, DOC2A, OAZ2, C1orf122,
TRIP4, DNAJC1, CCNB1, TATDN3, SLC20A2, CRLS1, NANP, PPP1R11, SSR1, BLOC1S1, RAD18, EEA1, PEBP4, SPEN, PTAFR, PGAP3, ZNF548, AOC3, MCM6, DIS3L2, EIF4E, RPS3, BPIFB1, PPM1B, HNRNPU,
DUSP11, MID1IP1, JPH2, ZFP14, DNAJB12, SP3, SLC44A3, MRPL13, ARMC9, SRRM1, HSF1, BTK, IGFBP6, NFXL1, ARHGAP11A, EMG1, CCDC97, PPWD1, ZFP91, ECI2, FARP1, HPS6, TBC1D8, KIZ, FNTA,
PSMB1, QTGAL, HS3ST3B1, MAPK1, KIAA1958, SPATA1, TMEM41A, H2BC13, MRPL46, ZNF417, NFYC, GPX1, DENND4A, METTL21A, PGBD4, B4GAT1, ABHD14B, GFPT1, PDE7A, ETFA, TAF1, USP48, SEC22B, PFDN2, ULK3,
F2, UGT2B10, TNRC6B, LRP8, IER3IP1, COX15, VPS45, PTBP1, JMJD4, CCDC150, MMP25, MMS22L, SP5, PIK3C2A, LRRC1, MPV17, PRPF40B, HEXA, CLCN4, SPTBN4, MYO1C, ITFG1, PHIP, RAB35, CCDC57,
IL1RAP, ASPSCR1, ZNF503, ZNF321P, MTRES1, SNX27, PRKCD, TK1, NCDN, CFB, ZNF441, ANP32A, MED10, GNL3, RWDD2B, ZNF598, BMP3, PSRC1, NR4A3, LSG1, GGT7, CACNB3, SNX17, THUMPD1, AP1B1,
ZNF501, TNFRSF12A, TMEM248, ANKH, HMGCS1, TRIM32, ARHGAP18, ZNF691, FAM53C, CNN3, GLI4, SIPA1L1, KLHL27, DDX5, TPP2, GPRIN1, ATP6V1B2, PNP, IMMP1L, ZNF229, TAF1A, NOL4L, CDC25B, TUBB2B, TMEM141,
TOMM40, ZNF687, FN3KRP, SRA1, SEC62, ANAPC13, ABHD3, C16orf46, ALG10B, RAPGEF6, PDZD7, GNPNAT1, PCBD1, DNAAF3, TGFB1, ATP11A, PDAP1, SMARCC2, MIS12, GGT1, CRACR2B, OSBPL2, BCL7A, RNF10, CNPPD1,
SERINC5, ATXN2L, MAP3K1, TMEM71, PHF20L1, NFIA, MED6, ARNT2, ITK, ZNF513, ZNF865, SDCBP, SBDS, RAD9B, PRKRIP1, CZIB, CKLF, SNAP23, SPAAR, ZSCAN31, RNF40, ATP5F1E, EPS8L3, THAP9, TMEM116,
FAM43B, FGFRL1, CDH3, ANO6, BCAP29, REV3L, FBXL9P, SHROOM3, ARV1, SLC35C1, PSMB10, GCAT, EDEM3, CHMP7, PHB2, CREB1, EEF1G, DSE, PATJ, GTF3C4, VMP1, BCL6, MAGI3, RAB3C, IGF1R,
CLDN8, MST1R, LNP1, RRN3, SYF2, JUN, PRKCSH, KIF2C, IGBP1, NUTF2, MRPL51, ZNF558, RNF166, ZNF334, ATG4C, NCAPG, LUC7L2, MIIP, KCTD14, MIPOL1, PTK7, ITGA10, PGAP4, HERC3, PSMA6,
TRIM71, USB1, TMED2, UCKL1, EXT1, FAM3C, DCTN2, AFMID, ZNF117, DNAJB2, RNF168, LMNTD2, MGA, TOMM40L, BCO2, CALM3, WDR59, GUF1, OTUD3, ARIH1, CXCL2, TNFSF13, AJUBA, TEX2, PTPN12,
C3orf18, ALLC, PUS7L, VEZF1, POLR3K, LYSMD3, ZMAT5, LMNB1, UTP4, PGAP2, PNPLA8, ANKRA2, NDUFB11, RGP1, ZSCAN20, MTTP, PCCB, VPS41, MVB12B, TRAPPC2B, PDE12, MARCKSL1, SCAMP3, HCCS, SARNP,
HYLS1, CRIPT, MOB4, VPS29, CDON, REXO2, EIF3D, S100PBP, PATZ1, FBXL12, DAB2, TRIM38, ZSCAN29, MYO1E, FHIT, ANKRD28, CDK5RAP2, ABCA5, LSM14A, DNAJB1, YBEY, RSU1, CCDC191, NCOA7, POLR2G,
KHDRBS1, NCAPH, RPL7A, WDR70, ZNF514, FAM3A, HM13, C9orf78, CIP2A, ADAM28, SRPRB, ATG12, GTF2F1, RNF214, PLSCR4, MICOS10, ODR4, H4C1, IGLV5-37, ITPA, XPOT, TPM4, OLA1, CRADD, NECAB3,
LIG4, IFIH1, MYORG, LIN54, STC2, USP37, ZNF704, CEP76, PPP1R12C, SF3B3, USP20, AQP6, TGIF2-RAB5IF, ZNF823, SLC25A51, EPN3, NDUFA5, CDHR2, ZNF573, SLC2A4, CTNNBL1, CLN8, CYP2E1, DUSP6, ACKR2,
NBEAL1, THEM6, PRUNE1, MRPL38, MCUB, ZNF75D, DNAJB13, NUCLEOLIN, TVP23B, ATP6V1G2, SLC16A3, IMPA1, ZNF564, AFG2B, DHX36, CPNE8, ATG9A, DHX9, DNAJC25-GNG10, DPY30, KIF14, F3, GNG5, MIX23, FAM169A,
SLC4A7, DRD1, ZNF396, PIERCE1, AKAP11, ASXL2, FAM161B, MMP15, PURA, UBA5, ZNF587, SQOR, COX16, ATG10, ALDOA, TRIB3, ZNF69, EAF1, CDK1, APOB, SOS2, RALGDS, TIMM22, FBXO30, CDKN2B,
CIRSR, MIMS1, WDR77, TIMM23B, RBAK-RBAKDN, IFITM2, ZCCHC4, TXNRD2, UBE2G2, EPB41L4B, MYO1B, ADSL, CABIN1, COX20, GNPAT, NEDD4L, PRPF19, SRP14, KLHL21, GLI1, FANCL, ETV5, MARK3, GDAP2, ZNF101,
PRDM4, KLHDC8A, SLC39A4, C9orf72, CXCR6, PLEKHO2, ZSCAN30, COX11, ZNF234, MRPS18B, STX4, ARL5A, PSMC4, HIRA, NPLOC4, KPNB1, CD24, GNAL, ANKS3, SLC52A2, FZD2, KCNMB2, RBM15, HJV, REEP3,
ZBTB18, GTF3C2, ANAPC15, ATP5MJ, RLIM, RPS15A, ZC3H3, BTN3A2, HDAC1, GTF2F2, ZNF460, TRNP1, CNEP1R1, RAB34, FBXL2, ROR2, PDCD6, ZNF205, PRH1, SULT1A1, ACBD7, CIB2, NIPBL, RB1CC1, STK26,
SULT1A2, ZNF329, CREBZF, SLC43A2, CDIP1, MPZL3, QPCTL, RAD17, JKAMP, CNPY2, FGF18, TPM3, MED18, AP4E1, WDR27, ZDHHC17, MTERF1, KCNE3, RELA, NDUFB9, MRPL15, VKORC1, CNTN2, GYS1, ASXL1,
NEURL4, TBC1D10B, AAGAB, SENP5, URGCP-MRPS24, ING1, PIGX, PI4K2A, EOGT, EGLN1, ITPR1, CNOT2, KATNBL1, TBC1D30, WDR24, RBMX2, PHF14, TNK2, TRMO, IRF2BP1, SLCO5A1, SREK1, HDLBP, TTC38, NCBP3,
UCHL3, ABT1, VPS16, PRKAB2, HSPA6, ZNF557, TAF11, SPG7, ZNF75A, COMTD1, NBAS, CDCA5, SART1, NUP133, EMC4, HEATR1, RPS6KB2, SPRYD4, SOCS7, CHRAC1, BAG1, TECPR1, TEX264, TOMM34, BCAR1,
NELFB, SAXO6, HMBS, ARSB, PPP5D1P, CES1, AHCYL2, ACTR3, DERL1, TAF13, FTO, USE1, BBX, UROS, ATP2B1, TSEN34, CYSRT1, NAA50, FNIP1, WASF1, FZR1, ZNFX1, TLCD3B, QTRT2, ZBTB37,
NSUN3, ZCCHC7, PLA2G4A, BRI3, PTCH1, CREBRF, TASOR, WRAP53, OBI1, MRPS17, SCAF4, PRIMPOL, TCEANC, INIP, PDCD10, FAAP24, SLC35A5, DEK, GLO1, SERPINB8, SNRPB, GPN3, SLC13A5, ARL15, GGCX,
ASB8, SEMA4F, NUDT13, TAOK1, GET4, PRR7, PLD3, APOL6, AIFM1, SNX24, THOC6, EXO1, SLC15A3, LAMC1, GLTP, ACSL6, NCKAP5L, FBRS, AAMP, ZSWIM6, RPS2, PLIN1, SURF6, TRIM56, KBTBD2,
RAB32, AKAP9, MMRN2, COPS7A, ZNF593, EPHX2, DNAH7, GDAP1, MGAT2, CLCN2, CCDC82, CBR4, PMPCB, E2F5, DNAAF8, C6orf47, MAF1, STK40, TIMM13, SPON2, PPIG, KIF20A, ESS2, BAZ1B, SPSB1,
RIPK1, TMC6, KIFBP, UBALD2, H2AJ, SGTA, CYP2R1, MEGF8, CLCF1, ANKRD46, ADGRG6, SHLD3, AIDA, GABARAP, SUPT3H, SH3BGR, ADGRG1, ENSA, HMGXB4, METTL23, VCP, STOML2, ARL1, MYC, THOC5,
RPL26L1, ALDH18A1, PANX1, CTDNEP1, ZNF549, ZFPM2, GHRL, NELFE, TAF5L, KIF15, AIF1, ARID1B, PPP6R1, PHOSPHO2, RPF1, ASB1, SLC38A9, RBM20, SLC25A45, EIF4ENIF1, TAF1B, METTL25B, POLQ, MTOR, CREB3,
TSC2, AOPEP, SHCBP1, EDC3, ECT2, RAB33B, ZNF280A, CDKL1, MPND, BTBD19, SYSRN, ZNF239, NUBP1, TXNL4A, LUC7L3, FER, CDK6, GALK2, ZNF764, NDUFC2-KCTD14, NFATC2, NOS3, DHCR7, RSRP1, CEP97,
ZNF623, TERF2IP, F12, FOXA2, SLC2A6, CIDEC, DDX47, GLT8D1, RADIL, IFITM3, KDM8, EME1, GOLGB1, AADAT, NES, NCBP2, PAPOLG, PWP1, CPEB2, CARNMT1, FBXO8, MRPL28, MACIR, HERC1, TAX1BP3,
ASB6, DDX41, SLC7A6OS, DFFA, CDK19, SAMD15, TYRO3, TIPARP, UQCR11, MORN1, YTHDF1, PPAN, ABHD15, MSANTD2, CEACAM19, UFC1, EML3, NOPCHAP1, TF, ITCH, NRM, HMGB2, TXNDC16, GATC, NRG1,
CLCC1, TMEM200B, LRRC8A, EPB41L5, ITPRIPL2, LMTK2, DDX50, TOR1B, PLCE1, CC2D2A, MICOS13, DIMT1, ST20, DLX6, HECTD3, INPP5B, DNAI7, SMS, ATF7-NPFF, SCAP, CNN2, VPS52, TTC31, VAMP4, LRRC70,
KLLN, POLG2, POLR3E, RASSF4, RBPMS, SLC25A19, CELF1, CHMP2A, USF2, ANKS4B, DDX59, TBCEL, TFCP2, CD274, TMEM38A, HHAT, ZNF445, TMEM218, ADAT1, DMAC2, UXS1, CHMP4C, DROSHA, DCAF4, CKS1B,
RHOF, GEMIN8, ELF3, EIF2B5, LRBA, UBL5, GNRHR, SGK1, CIZ1, PTGES3L, UFM1, DPAGT1, SRRM2, LTV1, GSTO1, PSMD1, ADAP2, TMX3, EMC9, PPCDC, MPHOSPH9, HDAC5, MRPS33, PREPL, CHEK1,
ADNP, HSPB6, CEP135, TMEM40, AZIN2, PRMT6, BIN1, NLGN2, SEC11A, RPIA, CLTA, PEX6, SPP1, MMP28, LONP1, HOXA6, CTU1, RPL24, PDCD6IP, PROKR1, PSMA5, DLD, SDCCAG8, FAM199X, SEMA4B,
TREML1, GIPC1, ZNF319, PPHLN1, KLHDC3, RAB8A, EHHADH, TMEM212, NASP, TENT5A, CGGBP1, TK2, ROM1, CAPRIN1, RREB1, POGLUT1, HES6, PALB2, ZNF432, ZNF174, EXOC2, ACTR3C, MAPK12, ACTL6B, FBXO25,
SNX30, HMGCR, CORO1B, ATAD1, SLC19A2, TCTN3, IDI1, KCTD3, GPANK1, DPH2, MBD3L1, DYNLT2B, STXBP2, BORCS7-ASMT, BCL3, NABP1, SLC5A11, VPS37C, LIMK2, RAB11FIP1, PPT1, PPM1L, CCPG1, NEK3, PIP4P1,
CCDC127, RAPGEF3, FCGR2A, HELLS, C14orf119, VMA12, LPAR1, RPAP2, CAGE1, SEC63, SEMA4C, CTH, FNDC4, NR4A1, MRPS18C, DRC9, ARL6IP6, ZNF655, RCC1L, HSD17B4, SLC25A35, B4GALT7, MPI, PATL2, KGD4,
BPNT1, SLC35E3, FRRS1, DDX18, KDM5C, GJC2, DLGAP4, MRPL9, PLA2G4F, SERINC4, RPS14, PCMT1, MLIP, ZNF674, NEK8, THAP6, PRR35, HSPA1B, NDP, MTX3, FRZB, MRTFB, SF3B6, ZNF256, EOMES,
TAF12, ACBD6, NRBP1, RABL3, MSRB2, DLL1, HIPK1, SLFN12L, ALAS1, RBM4, ZNF680, TMEM177, MNT, LRP1, C1orf174, PTPN3, CAPZA1, HCST, DAD1, FAM186A, CCNB2, WBP1, SH2D5, CPSF2, UBA6,
MMP2, TIA1, NUFIP2, ARHGAP32, RASA1, MARS1, TRIM21, TMEM203, SLC22A31, RAMAC, NUFIP1, MYG1, TMEM79, G3BP2, L3HYPDH, RCOR2, KMT2E, SH2B1, PARP11, CDK20, NDUFAF4, KLHL11, CDK4, GRAMD1C, BECN1,
FPGT, CPSF6, FITM2, RMDN2, RAD51AP1, TRIM37, TINF2, AUP1, RAB1A, TMEM164, ANAPC5, DBNL, GCKR, SOX9, FUZ, VIL1, NAA15, UBXN4, IDH1, PEX26, NFKB2, ZNF654, MMP19, AP3B1, CHURC1-FNTB,
ESR1, SERTAD1, RFC1, NOL6, NAA60, ZC3H18, GIT2, MAPK8IP3, HNRNPUL2-BSCL2, RTEL1-TNFRSF6B, TMBIM4, FAF1, PSMD8, CDC42BPA, HNRNPDL, STK24, MYL12B, LATS1, ZNF646, DHX15, PLSCR1, SLC11A1, GLI3, ZNF280D, MFF,
PHRF1, MAN2C1, PCSK7, DAPK2, SMIM29, AHSG, PPP2R1B, HLCS, HNRNPH1, MKKS, WDR5, ROPN1L, FYCO1, PRPF39, SCAMP1, CDC42, TSTD3P, SIK2, MGRN1, MUC15, TMEM9B, CARM1, EP300, HDAC11, MITD1,
FOS, PARPBP, SPHK1, CLN3, BMI1, MRPL16, ZSCAN25, TMEM80, PALMD, RAPGEF2, NEMP1, ZBTB21, TMED7, RYBP, ZNF416, ARFRP1, SLC35A3, DNAJC17, TRAP1, DNAJC3, MRE11, PMS1, DEPDC4, CCZ1B, RCBTB1,
CITED2, YEATS2, PSMD7, SPEF2, MELK, SLX4, PRDM15, SLC9A1, PCDH9, PARD6A, CWF19L2, RAB42, SLCO1B3, MLYCD, USF3, EYA2, THEM4, NEK4, ERGIC1, RPL22L1, LRRCC1, NUDT16, BLOC1S2, AP4S1, S100A2,
SMIM14, ISCA2, SMG1, FAM107B, ATP5PD, GOLIM4, ADH5, POLR1G, NRBF2, NT5DC2, VSNL1, PRCP, SAXO2, SH3PXD2B, LZTFL1, PANK3, XPO7, PROM2, PRRT1, RAB20, MFAP3, TXN, NDRG1, HDAC8, ORC2,
CAPN8, GFI1, RNF207, LPIN3, SERPINF2, CWC27, WDTC1, SPATA4, EFNB2, MOSPD2, HDAC7, POLM, ARID5B, MTUS1, RHOA, C8A, KIF1B, EFNB1, UMAD1, FHL3, GPNMB, SH2D4A, ZSWIM1, AK7, UBE2Z,
FRY, NOP14, RBBP8NL, SBNO2, PTPRH, HSPA1L, TBC1D22A, KLHL20, ZFAND5, PET100, LRRC41, PPP1R26, DUSP1, MRPL44, CXXC1, CCDC137, CSTF2T, ZFYVE9, EPOR, MLLT6, JPH4, ZNF619, PANK2, POLA2, RAP2A,
UROD, OS9, ANKRD42, RUFY1, UMPS, FADS1, CRLF1, COX18, HIRIP3, TTC5, LRP6, AIMP2, CCT7, DNAJA1, ST13, NOP10, HSPBAP1, TPRG1, OSMR, FTCD, ARSF, EXO5, EIF3F, TP53TG5, ZDHHC13,
GAS2, MRPL4, CSNK1G2, NOMO3, MKRN2OS, GLUL, FSIP1, SAMD4A, PCTP, EPRS1, TUBA1B, AXDND1, GSS, GOLT1B, MMAB, ACTN3, ABI2, NIFK, H2AC20, CAP1, TRIM44, RIN1, SOCS3, TMEM42, MDM4,
SP140L, SMAP2, CRTC2, LINC02961, ERBB2, MTAP, WHAMM, GIPR, TMEM135, MAD1L1, COA1, KBTBD3, SCRN2, LINS1, BMERB1, HSPD1, TBCCD1, HPS3, IL17RC, TMEM35B, ANTXR2, BIN3, CSNK1D, PYGB, SPATS2,
RRP15, BCAP31, MSL2, ZNF771, FTL, MDN1, TPD52L2, XRN1, ELK4, ZNF33A, PPIB, ANXA2R, PBX2, SPATA12, BCAR3, EPS8L2, NLGN1, CWF19L1, SMARCD1, HNRNPA3, NUP153, DTWD1, MDGA2, EIF4EBP2, GNAI3,
BCLAF1, ING3, EIF1, SNRPD2, ATXN1L, ARPC1B, SARS2, WBP4, TRAPPC2L, ZNF530, SMNDC1, UFSP1, TUBB2A, MDH2, CHAF1A, CLTCL1, CCNI, BRF1, ZKSCAN4, AREL1, HOOK3, ERP44, PEX39, ACY1, PLA2G2E,
CIAO3, CPLANE2, GSK3B, ZNF79, TSHZ1, TOX4, AHCTF1, YARS2, CFAP263, KATNA1, MS4A1, ZC3H12C, TCEA2, PGC, APOBEC3D, CSNK2A1, CYP1A1, SPAG17, URB1, ZC3H6, CWC15, TM7SF2, KCNJ10, RHBDD2, TAF9B,
AQR, SH3BP4, H2BC17, RIPK4, ZNF135, DIP2C-AS1, STX1B, RPS10, MRPS25, SNAPC4, PRMT5, EPB41L2, ADAT3, CBX5, TMIGD3, RBFOX2, STAG2, KIF12, TRIM39, PPP1R42, ABHD17B, HNRNPK, IFT43, KLF6, FRS3,
ENKUR, DLX4, MARVELD2, FBXO33, ABCA1, SLC7A7, PLK2, DENND10, C18orf21, EIF1B, RPRD1A, H1-4, NUDT3, SEC23A, HNRNPLL, ANGPTL8, DHX57, YAF2, SHARPIN, CEBPZOS, GTPBP10, SNX13, PRPF18, PNPLA2, KMT5B,
UBE3B, APOH, RPL7L1, DHFR2, DRC4, CEP15, AP2B1, PLEKHA6, GPR160, BCL7B, H2BC4, PTK6, SPCS2, SLC51A, LOC730098, VGLL2, SEMA4A, PRIM2, RACK1, FUT7, CSNK2B, PHKG1, ATN1, SECISBP2L, BDKRB1,
RPL29, DGKQ, ANKMY2, RNASEH1, HSD17B1, ABLIM1, IST1, SLC39A11, STKLD1, USP19, MIR1915HG, CALR3, PDZD2, MGST1, SLC35B4, CILK1, CYRIB, TGFBI, ZKSCAN8, SF3B1, LMBR1, ATP6V1A, WDR93, EGLN3, NXF1,
ICAM1, PSG9, MRPL36, SSTR5, ETHE1, CENPQ, DRG1, USP40, PPID, OGDH, RPA3, CDCA3, POGLUT2, NPM1, NEBL, WAPL, HSF4, SMAP1, ZNF653, RER1, ZNF222, ZNF625, ISG15, NRN1, TUBA1A,
TRNAU1AP, POLR2J, DHX29, ELAC2, CENPC, ZNF391, CD14, GLTPD2, SIRT7, TUBB4B, PSCA, PTTG1, AMBRA1, ZNF878, PLEKHH1, ZNF26, NDC1, CSNK1A1, TAS2R14, SEPTIN1, ZNF668, COL27A1, ISY1, TRAPPC4, NUDT15,
FIBP, TRIP11, MAPDA, TP53INP2, SRSF11, MAB21L3, MAPK1IP1L, ABTB1, CSNK1G1, ANKRD40CL, FCGRT, CCDC39, ZNF814, MALT1, MED30, PET117, ZNF142, ABHD10, CMTM8, SYP, ZNF337, DENND3, GBA2, TAF10, ERI2,
GRSF1, CD40, GDF9, RAB3GAP2, TRPT1, WDR83, CD46, NBN, IFNLR1, BCL2L13, OPLAH, TOMM6, ZNF106, TM2D1, EXOSC6, N4BP2, SRSF8, WDR47, TYMP, HNRNPR, ABCA10, CCDC87, SERPINA7, KIF27, RSRC2,
YBX3, ALDH6A1, ARK2N, TSSK6, PIGU, SLC49A4, SFXN1, TIMM44, TBPL1, TCIRG1, YES1, JAK3, ZNF780A, CHEK2, TAF4, TASP1, MAST4, FANCD2, PRPF40A, WDR4, BCL9L, ERMARD, EEF1AKMT4-ECE2, ZNF23, SUMF1,
TANK, KATNIP, APOA5, APRT, ATP5MK, CASP8, LYSET, C21orf91, ZNRF1, TTC39A, SOS1, GZF1, GRWD1, TMEM8B, GABBR2, SPIN1, RABEPK, PARD3, ORC1, AUTS2, MAD2L1, DAXX, CWC25, C7orf25, WFS1,
ALG8, NAA38, TMEM44, MT-ATP8, IRF3, CYB5D1, ATF7IP2, GANC, SOCS5, FABP1, THOC1, MTA2, BUB1, TMED5, MEA1, COPZ1, ZNF497, CPLX2, GCHFR, TMBIM6, STX3, AAK1, MIDN, TICAM2, GOPC,
TPMT, AFG1L, CHP1, KIF9, FUT2, MAMDC2, PCMTD1, HSBP1, RSBN1, SEPTIN10, UVRAG, APMAP, NBR1, LAPTM4B, TPRG1L, CBLL1, RUFY2, ZNF112, ORAI3, LDLRAP1, ELP5, FUT5, POP5, TRIP12, POLRMT,
RABL2A, ATF1, ZNF181, POLR2D, PLEKHH3, SPOCK2, TPPP2, RAB3IL1, APOC4, KIAA1217, LRR1, TRIM52, TFEB, DSC2, ABCC12, EPGN, NQO1, ZNF777, TMC8, ETFB, USP42, TCAP, SPR, ZNF776, ZDHHC6,
RNASE11, TBC1D14, FAM217B, ARHGAP11B, ST7L, MCM10, TRIM9, SHLD2, ELOA, LYVE1, PCED1A, DLAT, ZNF681, USP43, MRPL42, WSB1, ERH, ZNF7, RCC2, NOP56, ZNF718, PRDX3, TMEM147, ABHD14A, SYN3,
P4HB, CSTF2, SLC25A26, APBA3, ZNF428, PCID2, BRAF, EIF3L, ATXN2, TLE3, TTC23L, HTD2, RNGTT, RBM15B, LCK, ATAD2B, ZBTB24, SLC16A4, PPP6R2, BBS9, CDKL3, NHSL1, PDS5B, MGME1, SDHD,
KLF13, SRARP, ZRSR2, CGRRF1, MTCH1, MOGS, SLC12A4, KDM4C, PNO1, RXFP4, EVPL, UBE2D1, METTL5, KLHL17, B3GALNT1, KBTBD4, SGCE, LYRM4, GTF2E2, HDHD5, PDSS2, FBXO11, TRUB1, ICE2, MEF2B,
TAB2, EDEM1, DLG2, MCF2L2, PAK1IP1, CISD3, DHX32, DYNC2I2, SEC13, NUB1, RNF13, RIBC1, CTTN, CRBN, GARS1, BNC2, MOCS3, CCL27, DPY19L3, RPL32, PEX16, FBXO34, DZIP1L, EXD3, SLC45A4,
AGO3, TBL3, FST, MMP3, NDUFB2, ZNF529, NBL1, CEP170, NAIF1, CSF2, TULP2, NIBAN2, ARHGAP27, ZNF433, POM121, ALDH3B2, USP18, GABPB2, PACSIN3, CAMSAP2, CLASRP, PMEL, GRN, TTF2, HSD3B7,
GPR37L1, HOXA10, COX6C, PIK3R4, CREBL2, SPAG9, PLAG1, MIDEAS, UHRF1, SLC38A2, SOCS6, WASL, EIF1AX, IFI27L2, LRRC40, CD3D, AGO2, CLIP1, ZNF737, FBLN1, CEPT1, G6PD, ARL6IP5, PELI1, ATR,
ZFAND1, ARMC6, SLC25A17, PSD4, RB1, ALG1, IFT122, KYNU, CYP8B1, RALBP1, AGXT, TRIM8, SCD, SMU1, SSRP1, TRMT2A, BRF2, PITPNM1, N4BP2L1, IPO8, MYBBP1A, MROH8, WFDC1, NKRF, CRYZL1,
ZNF195, GINS2, TARS1, GPATCH8, NFE2L2, NUS1, AXL, TBC1D20, KLC1, IFT25, WDR3, ACAP3, VAPA, KIF23, RCAN3, GPATCH3, CCDC14, RNF215, TFF1, POLK, SLC25A47, ZSWIM7, CCDC77, RFC5, CCNT1,
RNF113A, EEF1E1-BLOC1S5, PANK1, SELENOH, CDC42SE1, SF3B2, RXYLT1, SDC2, PKP2, UBASH3B, XRRA1, LFNG, RNF19A, DYNLT2, UBR2, NUDT8, TNNI3K, SLC22A5, ATP5ME, SRP9, KLF16, SLIRP-OT1, BMS1, TLNRD1, AVEN,
MAPK13, NECAP2, DLGAP5, UBTF, HOOK2, TCAF1, REPS1, NOP16, PNRC2, RNF208, JADE1, ERCC1, LRRC56, MTX1, OCC1, XPNPEP3, RBM42, PATL1, ADGRE3, PRKCE, C1orf116, ACSL5, TNFRSF14, CDH24, ARHGEF37,
NIP7, SLC35H1, QARS1, TPRA1, MAK16, UBFD1, POLR3G, E2F2, SMIM13, PDE5A, TAS2R19, RRP1B, RNF225, WNK4, KANSL2, COX8A, RWDD3, NRSN2, CEP89, TMEM128, SARAF, NFRKB, MON2, YTHDC2, CCDC192,
RORA, U2AF1L4, AHSA1, TRIM41, FBXO46, CAND1, MKI67, ALG2, CHD9, YBX1, SLC66A3, MCUR1, TMEM263, EPG5, MBLAC2, FAM13A, CAPZB, CPEB4, MBTD1, DCUN1D5, MAGEH1, ABCD4, DTYMK, PPP3R1, PHF5A,
ZNF766, ANKLE2, PARD6G, CSGALNACT2, ZNF12, LRCH3, ADRM1, PIERCE2, SHKBP1, SLC25A25, E2F3, PTPN14, PCK1, TIMM10B, COQ4, SSUH2, CCL20, ZNF585B, TRIM11, IBA57, OXLD1, MRPS14, PALM2AKAP2, TRAIP, TM9SF4,
TOMM20L, ASAH1, ZNF696, ZNF462, POLE2, GON7, ACBD5, SMC4, MICU2, IGSF23, ZNF528, AZIN1, ACOX3, TMEM139, TRPV6, ANKRD23, MRPL53, LRRC49, C4orf33, RPS19, SCAMP2, TPX2, NIN, CCDC9, SP2,
TTC21B, ARB2A, AGT, TMED9, ERO1B, MGAT5, POLB, TOM1L1, TRAV8-7, RAP1GDS1, ALKAL2, CAPN10, ECHDC1, OXA1L, KDM3B, FAM117B, TMEM129, ADPRM, STRADA, MPP1, MBD2, ZNF343, CPNE1, CASP3, PEX3,
SLC41A3, SLC29A2, NEURL2, ACTR6, SRF, ZFYVE27, PPP1R3E, CFAP418, AKIP1, CNGA1, TMEM33, NUDT7, PRPF38A, CD68, ATG4A, CDC25C, USP4, SH3BP1, EIF2B2, RNF169, SMYD5, PLEC, MOB1B, PCBD2, ZNF226,
PFDN1, SLC37A3, DKKL1, POLD4, SLC19A3, ADRA1D, COQ7, ARHGAP45, FITM1, ZNF692, TIMM10, NR6A1, LEPROTL1, THAP10, MYL12A, ZNF791, CFAP52, PARP12, TMEM101, C17orf58, CORO1C, PDLIM1, NEU1, WAC, INCENP,
NUP88, IQCH, COPS7B, CIAPIN1, FAM110B, EFCAB13, PKM, UBE2C, ERI1, NFATC3, ZNF689, SUSD1, DUS1L, SCRN3, SKA3, ATG13, TACC2, MED20, BZW1, OSGEPL1, ENPP3, TPD52, NAPEPLD, PRNP, MTMR10,
HEBP2, IGFLR1, APPL2, IBTK, NAT14, SAP25, NTRK1, C10orf143, FKBP9, FCHO2, ZFC3H1, BBOF1, RFC4, HAUS8, POMP, FAM219A, RPH3A, PITPNC1, RPL7, GGPS1, ZNF160, FBH1, MYADM, TYSND1, MTIF2,
GLS, SEC61B, PCYT1A, TCIM, VHL, ACTB, FADS2, BICDL1, RNF103, NIF3L1, AIG1, ASAP1, GADD45B, CDC42EP2, USP35, AGBL2, CES2, RTKN, TANGO2, GLDC, MTR, ZC3H7A, UBE3A, SNRNP70, KIAA1671,
TRIM47, KLC2, CREM, BBIP1, SNX2, ANKRD31, PIGT, ODAD3, OLFM1, SRI, ZNF446, DGKB, ZNF34, SERGEF, THAP5, RAP2B, C17orf75, PMFBP1, ACCS, TPRKB, HPF1, COQ3, CCDC171, PML, ORMDL2,
UGCG, ENY2, TRIM26, BCAS2, ZNF608, CHD8, TRIM16, PPP2R1A, CSRP1, TMEM167B, C11orf91, BBS1, VDAC2, PI4K2B, ID2, PHAF1, SUPT6H, BAG6, HSPA9, PRXL2A, PRSS36, CHD1, MATCAP2, CUL9, TRIP10,
ST3GAL1, BAG4, DOCK4, SLCO2B1, SEPTIN2, TUBGCP3, PSMB5, ISX, TSSC4, ALDH16A1, PPP2CA, MAGOHB, MEX3A, RAB4A, SLC6A13, ZNF92, COPS9, CEBPA, IQCB1, RPS21, CD163L1, IRX4, FBXO5, HMOX1, FMC1,
DPP7, STARD13, SEMA6C, SNRPD1, TM9SF2, SORL1, MED1, WDR45B, C3, KRABD2, TSGA10, FKBP2, KRTCAP2, HNF4A, MARS2, PSMG4, NFIC, BNIP3L, ASB4, PLPP6, PAQR7, MARCHF7, COQ8A, ATRX, KIF21A,
CHERP, STAP2, STXBP5L, DHODH, MSI2, SSBP4, IL17RE, HEMK2, ETFRF1, HPSE, HNRNPAB, NCAPD3, SENP3-EIF4A1, GID8, TFE3, ZNF316, SERPINF1, PLEKHM3, GTSE1, CCSER2, KIF4A, PTPN21, CLP1, ACLY, PVR,
DCTN5, MARF1, C9orf85, SMCR8, UIMC1, RNF220, IRAK4, RSPRY1, ROBO4, SUCLA2, DMC1, UQCC4, SNTB2, YIF1A, SLC11A2, BAIAP2, FOXM1, GPBP1, SLC25A36, DHRS4, NPC1, SLTM, SEC61A2, EMILIN2, DRAM1,
C1orf105, RPLP2, RTTN, CEP44, RPS16, METTL8, ATP1B1, MCEE, WASHC5, FLOT2, SDF4, ZMYM5, PALD1, ZFYVE19, SPATA20, CANX, ESRRG, GGACT, ABCD1, YIPF7, DBF4B, BMPR2, HMMR, PSPH, INO80E,
SAP18, YJU2, RAB12, SLC7A9, SPX, SPATA2L, PRADC1, OSTC, CASC3, MBD1, PHF10, ZNF787, BRINP3, SERTAD2, SFTPD, ADAM11, VRK3, MAML3, ZFPL1, NDUFB6, RHOBTB2, TPK1, CEP350, DCP1B, CDK2AP2,
FGD6, ENC1, RND1, TSPYL1, FAM43A, LMBR1L, PDE9A, SBNO1, VTCN1, ESYT1, RNF128, ALCAM, CNNM3, AURKA, UBA52, UTP6, SPIN3, FASTKD5, ZSCAN9, C1QBP, EPDR1, IFT74, AKR1A1, MMP1, ARHGAP40,
ZNF169, GABARAPL2, CARD10, DECR2, ZNF354C, CD59, TXN2, DZANK1, AK6, ANKRD24, RPS6KA4, LHFPL5, PRORP, ZNF860, SMYD2, DIDO1, FOXA3, SIRT3, KCNAB3, LARS2, HESX1, ACD, OXSR1, PSEN1, LYRM7,
ACTMAP, HRK, GGNBP2, SEPTIN9, SAR1A, SLC13A3, HGFAC, SIVA1, OGFR, AGMAT, PPP1R3C, BLCAP, SDHAF3, RPS27L, ARHGAP5, MBOAT7, SP7, AATF, TMEM181, OSGIN2, NNMT, CCDC66, MOV10, PEAK3, TRIM7,
SPA17, ERLN, ARID4B, CCDC91, DSTN, CSPP1, ABCF2, PRRG2, FBXW7, C8orf58, CASKIN2, SYPL1, JOSD1, VPS37B, AIRIM, NDUFB5, PANO1, QSOX1, EMID1, ANKRD33, SP6, CDC7, ANXA5, TFAM, TMEM125,
CKB, PHF23, DDX19A, RBPJ, EPM2A, FABP5, ECH1, TM2D2, MIEF2, ADK, SMG5, ENTR1, STK10, RCOR1, SOD2, UPP2, CPSF4L, VILL, PHF7, C9, ZNF461, SIN3A, CDK10, MDC1, CAMSAP1,
PDXK, ARGLU1, ALYREF, CIB1, TMEM205, ECE2, COQ10B, MRPS2, CSNK2A2, PIH1D1, MAVS, AURKB, PPP1R8, GNAI2, CXorf38, TIFA, PSMC5, AQP7, KDM5D, DCTD, HSPA8, OSTM1, ZAR1L, ARHGAP21, ADCY6,
ZNF263, MASP1, ADAM10, CEP290, SAMM50, ZNF419, OTUD6B, ZNF780B, PRRC2A, GNL2, EIPR1, ST3GAL4, SLC24A1, DNAJC14, MCFD2, ELMOD3, ECPAS, NUP58, YPEL3, CEBPD, LURAP1L, APOC2, MTFP1, PIGBOS1, CDNF,
GOLM2, C22orf46P, HECTD1, CFAP53, FAM8A1, SPNS2, RPL39L, S100A8, NR0B2, NOL11, GPLD1, TNFSF10, MTHFSD, NECTIN2, GMCL1, FANCB, KIAA0586, GXYLT1, RRP8, TMEM62, S100A16, BAZ2A, PHKB, GSTCD, MBNL1,
MLH1, PAN2, CELF6, VPS37D, PNN, TXLNG, ATF6, FBXL18, TMSB4X, SAFB2, SERPINA11, AMACR, UBE4A, MTARC1, MARK4, BIRC6, GPR146, TOP6BL, RGS12, DNAJC27, CYP26A1, PIN4, NCAPD2, MRPL22, ZNF207,
KDM2A, RSAD2, ZNF260, WDCP, C5orf63, GALNS, XTBD1, H2AC25, NCAM2, PCIF1, HELQ, SGMS2, GPX4, VCF1, NUP188, APH1B, MCF2L, ARG2, UBB, ST3GAL2, METAP1D, TTC23, DNAJC21, ARHGEF11, MSH3,
LRRC14, POLR2M, BHLHE40, SPRY2, INTS8, HS3ST5, LBX2, IFT27, ZBTB38, RPL17-C18orf32, POFUT2, PLAUR, LRRC27, C1GALT1C1L, ZBTB20, C4BPB, XPO6, EVA1B, NMD3, KRT7, ACOT8, KCTD16, STARD3, RPP21, SPIN4,
TIAL1, TRIM66, RPP25L, ZDHHC21, TACO1, INTS7, FERMT1, NRAS, BDH1, THBS3, NSMAF, SEC22C, L2HGDH, ASB7, PNPO, PRP4K, ANO7, PRPH, IKZF3, SNRNP48, TSNAXIP1, HIC1, PPIL3, OGT, IFT38,
ARMC12, SSBP1, ANKIB1, LGALS3BP, TOGARAM2, ZYX, MRPL39, RBSN, ABHD14A-ACY1, ABCC5, ICMT, SEC14L5, BOD1, GALNT2, PPIA, TFIP11, CPHXL, TM2D3, MRPL30, ENTPD2, INO80B-WBP1, SPRY1, FDXR, DNAJC19, BST1,
CYB5R4, MATR3, NELFCD, CELSR1, DTD1, ATP13A3, BKGD, PCDH1, PPP1R13L, WDR53, CTC1, IDH3G, CFAP119, ZNF670-ZNF695, RAD9A, FAM89B, CCDC144NL, IVNS1ABP, RRM2B, FAM177A1, VCL, AFF4, COQ8B, TRA2B, SLC52A3,
PDHB, THTPA, MED28, POP1, SULF2, IKZF5, TPP1, CCT2, ITGAL, NELFA, TMX2, ZNF625-ZNF20, PSENEN, UBE2A, CYBC1, PUS10, SLC12A8, SPAG7, KIF20B, RPS26, ABCF1, TAF7, COPS2, MRPL21, VMA22,
THG1L, SET, POP7, REPIN1, CCER1, DCUN1D3, STX16-NPEPL1, MTMR4, ZFYVE1, DIAPH3, CSTB, BBC3, TACR2, GFOD2, ABL1, FCSK, SLC39A1, MMP7, ERBIN, ATP5PB, SEMA3A, LRRC8E, FBXO28, CTR9, MNX1,
VAC14, ODC1, RIMOC1, TULP3, DCLRE1C, CTCF, CA13, PTRHD1, PPP4C, FOXO3, KIAA0319, SNX7, TRIM13, MXD4, KIAA1328, SCAMP4, TLE5, UBA1, IRF2BP2, MBTPS2, RPAP1, TOP2A, MTMR2, FASTKD1, CYP4F12

Transcription factor: ETV4 (ETS variant transcription factor 4)
